Organism: Homo sapiens
Source: Harmonizome dataset GeneSigDB Published Gene Signatures
Set type: PubMedID
Association: gene-PubMedID associations by PubMedID of publication reporting gene signature
Measurement: association by data aggregation

Genes (13):
- CCL8 (C-C motif chemokine ligand 8)
- CCL2 (C-C motif chemokine ligand 2)
- CXCL13 (C-X-C motif chemokine ligand 13)
- CXCL6 (C-X-C motif chemokine ligand 6)
- CXCL12 (C-X-C motif chemokine ligand 12)
- CXCL1 (C-X-C motif chemokine ligand 1)
- CXCL16 (C-X-C motif chemokine ligand 16)
- CCL18 (C-C motif chemokine ligand 18)
- CXCL14 (C-X-C motif chemokine ligand 14)
- CCL21 (C-C motif chemokine ligand 21)
- CXCL5 (C-X-C motif chemokine ligand 5)
- CCL14 (C-C motif chemokine ligand 14)
- CCL4 (C-C motif chemokine ligand 4)

Gene list: 20042535-TableS2a
Study: PMID:20042535
Link: http://genesigdb.org/genesigdb/signaturedetail.jsp?signatureId=20042535-TableS2a
